telomere maintenance via telomerase
Schizosaccharomyces pombe, Gene Ontology annotations

The maintenance of proper telomeric length by the addition of telomeric repeats by telomerase.

Identifier: GO:0007004
Synonyms: telomerase-dependent telomere maintenance
Parent terms: is a RNA-templated DNA biosynthetic process; is a telomere maintenance via telomere lengthening
Aspect: biological process
Evidence codes: EXP inferred from experiment; IBA biological aspect of ancestor; IDA direct assay; IEA electronic annotation; IMP mutant phenotype; ISO sequence orthology

Genes annotated directly (9):
- rad50 (DNA repair protein Rad50): involved in, IBA
- pof8 (LARP7 family RNA-binding protein Pof8/Lar7): involved in, IMP PMID:29422503; IMP PMID:29422664
- ssb1 (DNA replication factor A subunit Ssb1): involved in, IMP PMID:22354040; EXP PMID:26041456; IBA; IEA
- gar1 (H/ACA snoRNP pseudouridylase subunit Gar1): involved in, IBA
- tpz1 (telomere-protecting protein): involved in, IMP PMID:25131669; IEA
- ccq1 (shelterin complex HEAT repeat subunit Ccq1): involved in, IMP PMID:25131669; IMP PMID:29216371
- trt1 (telomerase reverse transcriptase Trt1): involved in, IDA PMID:12676088; IMP PMID:9774280; IBA
- est1 (telomerase regulator Est1): involved in, IDA PMID:12676088
- gnr1 (heterotrimeric G protein beta subunit Gnr1): involved in, ISO
